Daisho peptides (DSO)
Drosophila melanogaster, FlyBase gene groups

Identifier: FBgg0001784
Parent terms: subgroup of Antimicrobial peptides (AMP)

Members (2):
- Dso1 (Daisho1)
- Dso2 (Daisho2)
